Set: increased circulating thyroxine level
Species: Mus musculus (genes given as human orthologs)
Database: Harmonizome dataset MPO Gene-Phenotype Associations
Description: greater than the normal blood concentration of the major hormone derived from the thyroid gland that normally affects cellular metabolism (Mammalian Phenotype Ontology, MP_0005477)
Link: http://www.informatics.jax.org/searches/Phat.cgi?id=MP:0005477
Set type: phenotype
Association: gene-phenotype associations from phenotyping studies of knockout mice
Measurement: association by various assays depending on phenotype

Genes (7):
AGRP, DIO1, DIO2, GPD2, NCOA1, THRA, THRB
